Organism: Homo sapiens
Source: Probes & Drugs

Targets (15):
- TUBA1A (tubulin alpha 1a): biochemical pActivity 5.82
- TUBA1B (tubulin alpha 1b): biochemical pActivity 5.82
- TUBA1C (tubulin alpha 1c): biochemical pActivity 5.82
- TUBA3C (tubulin alpha 3c): biochemical pActivity 5.82
- TUBA3E (tubulin alpha 3e): biochemical pActivity 5.82
- TUBA4A (tubulin alpha 4a): biochemical pActivity 5.82
- TUBB (tubulin beta class I): biochemical pActivity 5.82
- TUBB1 (tubulin beta 1 class VI): biochemical pActivity 5.82
- TUBB2A (tubulin beta 2A class IIa): biochemical pActivity 5.82
- TUBB2B (tubulin beta 2B class IIb): biochemical pActivity 5.82
- TUBB3 (tubulin beta 3 class III): biochemical pActivity 5.82
- TUBB4A (tubulin beta 4A class IVa): biochemical pActivity 5.82
- TUBB4B (tubulin beta 4B class IVb): biochemical pActivity 5.82
- TUBB6 (tubulin beta 6 class V): biochemical pActivity 5.82
- TUBB8 (tubulin beta 8 class VIII): biochemical pActivity 5.82

Compound: USTILOXIN D
